PFOCR Pathway Figure Associations 2023
Organism: Homo sapiens
Source: Harmonizome

PMC239898__F6: ELK1, FSHR, GNRHR
  Activation of the MAPK signaling pathway by FSH, ATP and GnRH in ovarian cancer (Pathway Figure Optical Character Recognition, )
PMC3193426__F1: PCNA, RAD18, SMC5, SMC6
  DSB repair pathways and SUMO (Pathway Figure Optical Character Recognition, )
PMC2757955__F10: EGF, EGFR, IGFBP3, SKI, SPHK1
  Proposed model of IGFBP-3 modulation of growth factor receptor activation mediated by S1P (Pathway Figure Optical Character Recognition, )
PMC2872012__F5: VPS29, VPS35, VPS72
  Detailed representation of the interactions between the components of the gene network (Pathway Figure Optical Character Recognition, )
PMC2220082__F2: MTOR, PTEN, TSC2
  Rosilitazone stimulates NSCLC proliferation by affecting the Akt/mTOR pathway through PPARGamma-dependent and PPARGamma-independent mechanisms (Pathway Figure Optical Character Recognition, )
PMC3163125__F1: C3, C4B, C5, C6, C7, C9
  Complement system: the classical complement pathway involves a sequentially acting multistep cascade in which the complement components C1q, C1s, C1r, C4, C2, and C3 play important roles (Pathway Figure Optical Character Recognition, )
PMC2259464__F3: SHH, SMO, SUFU
  The Hedgehog signaling pathway (Pathway Figure Optical Character Recognition, )
PMC2645295__F1: IRF1, JAK1, JAK2, TRADD, TRAF2, TYK2
  Airway Smooth Muscle Cell as an Inflammatory Cell (Pathway Figure Optical Character Recognition, )
PMC2631022__F1: CD36, CD44, CD47, CHAD, VWF
  ECM-receptor interaction pathway enriched by human switch-like genes (Pathway Figure Optical Character Recognition, )
PMC2408433__F1: MTOR, RHEB, TSC1, TSC2
  Glucose transport regulation by the Akt/TSC pathway (Pathway Figure Optical Character Recognition, )
PMC3066060__F2: BAX, DIABLO, FADD, FAS
  Simplified schematic representation of the apoptosis pathway in mammals and Drosophila (Pathway Figure Optical Character Recognition, )
PMC2869512__F3: CRP, ICAM1, IL18, PPARA, TF, VCAM1
  Signaling pathway for zinc prevention of atherosclerosis in monocytes/macrophages and vascular endothelial cells: a proposed hypothesis (Pathway Figure Optical Character Recognition, )
PMC2798195__F9: CD14, TLR1, TLR2, TLR4, TLR6
  Proposed mechanism for pathogenesis due to H (Pathway Figure Optical Character Recognition, )
PMC3140958__F6: FUS, GGA2, MPI
  Protein interaction maps of the defined ratio clusters, (A) [G1_S]#3 and (B) [G1_S]#2 (Pathway Figure Optical Character Recognition, )
PMC2964976__F8: CD36, FYN, PRDX2
  CD36 participates in a signaling pathway that regulates ROS formation in murine VSMCs (Pathway Figure Optical Character Recognition, )
PMC3221843__F2: MICAL3, MST1, SEMA3A
  Novel functions of MICAL proteins (Pathway Figure Optical Character Recognition, )
PMC2911442__F5: ATM, PCNA, RAD18, WRN
  WRN participates in the regulation of PCNA mono-ubiquitination and subsequent TLS through interaction with PCNA (Pathway Figure Optical Character Recognition, )
PMC3013518__F1: CYP24A1, CYP27A1, CYP27B1, CYP2R1
  Vitamin D3 biotransformation pathway (Pathway Figure Optical Character Recognition, )
PMC2772826__F1: BAX, DIABLO, FADD, FAS
  Apoptosis in animal models of virus-induced disease (Pathway Figure Optical Character Recognition, )
PMC2759942__F5: BMP2, BMP4, CAT
  Analyses of regenerative wave patterns in adult hair follicle populations reveal macro-environmental regulation of stem cell activity. (Pathway Figure Optical Character Recognition, )
PMC3038181__F1: DEPTOR, EGFR, GAB1, PDK1, PTEN, TRAF6
  Activation of the PI3K/Akt pathway in cancer (Pathway Figure Optical Character Recognition, )
PMC2629979__F1: EGR1, TGFB1, TGFBI
  Molecular Mechanisms in COPD pathogenesis and potential therapeutic targets (Pathway Figure Optical Character Recognition, )
PMC2700213__F1: ASIP, ATRN, POMC, SLC24A5, TYR, TYRP1
  Genetic variants in pigmentation genes, pigmentary phenotypes, and risk of skin cancer in Caucasians (Pathway Figure Optical Character Recognition, )
PMC3079374__F1: ARAF, BRAF, MTOR, PTEN, RICTOR
  Simplified schematics of the MAPK and PI3K pathways in melanoma and the clinical compounds available for their inhibition (Pathway Figure Optical Character Recognition, )
PMC2671376__F7: IDE, MTOR, PTEN
  Signaling in the PI3K/Akt pathway and deregulations detected in GRMD skeletal muscle (Pathway Figure Optical Character Recognition, )
PMC2708980__F8: BAX, BCL2, RASGRP1, RASGRP3
  Proposed signaling pathway (Pathway Figure Optical Character Recognition, )
PMC317355__F6: SMAD2, SMAD3, SMAD4, SMAD6, SMAD7, TGFBR1
  TGFB signaling in normal colonic epithelium and cancer cells (Pathway Figure Optical Character Recognition, )
PMC3070484__F1: APC, APCS, CD1D, CD28, CD40, ICOS
  iNKT cell autoreactivity: what is "self" and how is it recognized? (Pathway Figure Optical Character Recognition, )
PMC3250521__F4: KLHL27, RAP1A, RHOA, RHOB
  Inhibition of isoprenoid biosynthetic pathway by ATST [modified from Holstein et al (Pathway Figure Optical Character Recognition, )
PMC3016145__F1: CHGA, CHGB, NPY, SCG2
  Intracellular and extracellular chromogranin/secretogranin actions (Pathway Figure Optical Character Recognition, )
